Disease: leukemia, acute lymphoblastic, susceptibility to, 3
Species: Homo sapiens
Database: GenCC gene-disease validity submissions
Identifier: MONDO:0014241

Genes (1):
- PAX5 (paired box 5): moderate (autosomal dominant, Ambry Genetics); limited (autosomal dominant, Labcorp Genetics (formerly Invitae)) PMID:24013638 PMID:24287434; definitive (autosomal dominant, ClinGen) PMID:17600970 PMID:17658281
